Organism: Mus musculus
Source: MSigDB 2026.2.Mm, GO biological process

Members (28):
- Abl2 (ABL proto-oncogene 2, non-receptor tyrosine kinase)
- Adra1a (adrenergic receptor, alpha 1a)
- Adra1b (adrenergic receptor, alpha 1b)
- Arap3 (ArfGAP with RhoGAP domain, ankyrin repeat and PH domain 3)
- Arhgap30 (Rho GTPase activating protein 30)
- Arhgap35 (Rho GTPase activating protein 35)
- Arhgap42 (Rho GTPase activating protein 42)
- Bcl6 (B cell leukemia/lymphoma 6)
- Ccdc125 (coiled-coil domain containing 125)
- Chordc1 (cysteine and histidine rich domain containing 1)
- Cul3 (cullin 3)
- Dlc1 (deleted in liver cancer 1)
- Flcn (folliculin)
- Heg1 (heart development protein with EGF-like domains 1)
- Itga3 (integrin alpha 3)
- Itgb1 (integrin beta 1 (fibronectin receptor beta))
- Kank1 (KN motif and ankyrin repeat domains 1)
- Kctd10 (potassium channel tetramerisation domain containing 10)
- Kctd13 (potassium channel tetramerisation domain containing 13)
- Met (met proto-oncogene, receptor tyrosine kinase)
- Myoc (myocilin)
- Rasip1 (Ras interacting protein 1)
- Ripor1 (RHO family interacting cell polarization regulator 1)
- Ripor2 (RHO family interacting cell polarization regulator 2)
- Scai (suppressor of cancer cell invasion)
- Stmn1 (stathmin 1)
- Tnfaip1 (tumor necrosis factor, alpha-induced protein 1 (endothelial))
- Tns3 (tensin 3)

Gene set: GOBP_NEGATIVE_REGULATION_OF_RHO_PROTEIN_SIGNAL_TRANSDUCTION
negative regulation of Rho protein signal transduction
Exact source: GO:0035024
